# protein insertion into ER membrane

Organism: Canis lupus familiaris
Source: Gene Ontology annotations
Aspect: biological process
Evidence codes: IBA biological aspect of ancestor; IEA electronic annotation; ISS sequence or structural similarity

The process that results in incorporation of a protein into an endoplasmic reticulum (ER) membrane. It depends on specific topogenic sequences of amino acids that ensure that a protein acquires the proper orientation during its insertion into the ER membrane.

Genes annotated directly (9):
- GET1 (guided entry of tail-anchored proteins factor 1): involved in, IEA
- CCDC47 (coiled-coil domain containing 47): involved in, IEA
- GET3 (guided entry of tail-anchored proteins factor 3, ATPase): involved in, IEA
- SEC61A1 (SEC61 translocon subunit alpha 1): involved in, IEA; ISS
- GET4 (guided entry of tail-anchored proteins factor 4): involved in, IEA; IBA
- TRAM1 (translocation associated membrane protein 1): involved in, ISS; IEA
- WDR83OS (WD repeat domain 83 opposite strand): involved in, IEA; IBA
- TRAM2 (translocation associated membrane protein 2): involved in, IBA; IEA
- TRAM1L1 (translocation associated membrane protein 1 like 1): involved in, IBA; IEA

Further genes annotated to more specific terms (18):
- EMC9 (ER membrane protein complex subunit 9)
- UBL4A (ubiquitin like 4A)
- TMCO1 (transmembrane and coiled-coil domains 1)
- MMGT1 (membrane magnesium transporter 1)
- LOC489992 (nodal modulator 1)
- EMC8 (ER membrane protein complex subunit 8)
- NCLN (nicalin)
- RAB5IF (RAB5 interacting factor)
- EMC2 (ER membrane protein complex subunit 2)
- EMC3 (ER membrane protein complex subunit 3)
- SGTA (small glutamine rich tetratricopeptide repeat co-chaperone alpha)
- EMC6 (ER membrane protein complex subunit 6)
- CAMLG (calcium modulating ligand)
- TMEM147 (transmembrane protein 147)
- BAG6 (BAG cochaperone 6)
- EMC4 (ER membrane protein complex subunit 4)
- LOC481017 (ER membrane protein complex subunit 2-like)
- WNK1 (WNK lysine deficient protein kinase 1)

Identifier: GO:0045048
Synonyms: integral ER membrane protein localization; integral ER membrane protein positioning; localization of protein in ER membrane; positioning of protein in ER membrane; protein insertion into endoplasmic reticulum membrane; protein-endoplasmic reticulum insertion
Parent terms: is a protein insertion into membrane; part of endoplasmic reticulum organization; part of protein localization to organelle
Child terms with annotated genes: protein insertion into ER membrane by stop-transfer membrane-anchor sequence (6); tail-anchored membrane protein insertion into ER membrane (15); multi-pass transmembrane protein insertion into ER membrane (7)
